Organism: Rattus norvegicus
Source: Rat Genome Database disease ontology annotations
Evidence codes: ISO sequence orthology

Genes annotated directly (6):
- Cyp11b2 (cytochrome P450, family 11, subfamily b, polypeptide 2): ISO from ClinVar PMID:23940125
- Ecel1 (endothelin converting enzyme-like 1): ISO from ClinVar PMID:23261301
- Mrtfb (myocardin related transcription factor B): ISO from ClinVar PMID:37013900
- Nsd2 (nuclear receptor binding SET domain protein 2): ISO from ClinVar PMID:23823660
- Tp63 (tumor protein p63): ISO from ClinVar PMID:25741868
- Vps13b (vacuolar protein sorting 13 homolog B): ISO from ClinVar PMID:25741868

Disease: fissured tongue
The occurrence of of breaks or slits in the tissue of the dorsal surface of the TONGUE.
Identifier: DOID:11514
Synonyms: congenital fissure of tongue; congenital plicated tongue; fissured tongues; fissure of tongue; Furrowed Tongue; Furrowed Tongues
Parent terms: is a tongue disease
